Regulation of Skeletal Muscle Contraction (GO:0014819)
Homo sapiens, Enrichr library GO Biological Process 2026

Set type: genes annotated to a Gene Ontology biological process
Resource: http://www.geneontology.org/

Genes (9):
- ADGRD1 (adhesion G protein-coupled receptor D1)
- DMPK (DM1 protein kinase)
- SLC8A3 (solute carrier family 8 member A3)
- DMD (dystrophin)
- CAV3 (caveolin 3)
- SCN4A (sodium voltage-gated channel alpha subunit 4)
- GNAS (GNAS complex locus)
- C12orf57 (chromosome 12 open reading frame 57)
- KCNJ2 (potassium inwardly rectifying channel subfamily J member 2)
